Phenotype: multi-ciliated epithelial cell differentiation
Species: Danio rerio
Database: ZFIN single-gene phenotypes, by affected structure or process
Description: The process in which a relatively unspecialized cell acquires the specialized features of a multi-ciliated epithelial cell.
Identifier: GO:1903251
Parent terms: is a columnar/cuboidal epithelial cell differentiation
Aspect: biological process

Genes whose perturbation gives this phenotype (1):
- foxj1b (forkhead box J1b): (decreased process quality) foxj1b<sq5719/sq5719> ZDB-PUB-240126-5
